spermatogenic failure 70
Rattus norvegicus, Alliance of Genome Resources disease annotations

A spermatogenic failure characterized by azoospermia or sperm immotility and necrozoospermia that has material basis in homozygous mutation in the PDHA2 gene on chromosome 4q22.3.

Identifier: DOID:0070569
Synonyms: SPGF70
Parent terms: is a autosomal recessive disease; is a spermatogenic failure
Evidence codes: IEA electronic annotation

Associated genes (1):
- Pdha2 (pyruvate dehydrogenase E1 subunit alpha 2): implicated via orthology, IEA based on PDHA2 (Hsa)
